NCI-H810
Homo sapiens, Harmonizome dataset Klijn et al., Nat. Biotechnol., 2015 Cell Line Gene Expression Profiles

disease: large cell; neuroendocrine; carcinoma; non-small cell lung cancer (Cell Line Ontology, CLO_0008117)

Set type: cell line
Association: gene-cell line associations by differential expression of gene across cell lines
Measurement: gene expression by RNA-seq

High expression (1452):
TMEM186 CCNF GEMIN8P4 ZNF764 VWA5B2 BANP CACNA1H RNPS1 DDC UBE2I GRIN3A CD99 MRPS34 HES6 JPT2 ZNF747 GFER CERK MIF MIF-AS1 PGP ZNF629 CPE H2AZ2 TEDC2
BCR INO80E TBL3 VAV2 MAZ PAGR1 EPHA4 LINC00235 DVL3 GTPBP6 RALGAPA2 MSRB1 CCDC87 CHD4 DARS2 CCDC57 RAP1GAP2 NTHL1 CARHSP1 ACE SPHK2 ABLIM2 TPSG1 CCNE1 MMP11
MIR4749 METTL22 CHRNB2 ZNF771 NUBP2 ABCA3 RNF40 NDUFB10 UBAC2-AS1 GBA2 PPIA TCP10L RCAN3 TRAF7 PTOV1-AS1 KAT8 SP4 TBC1D24 JAM3 LRRC27 DLL4 FAHD1 HDGF MIR3605 UBE2L3
TBC1D10B LOC100506985 ACVR1C OPA1 DCTPP1 DCUN1D2 BRICD5 MIR3176 CASZ1 E4F1 CHD7 ZNF785 RPGRIP1L SMARCB1 PTMS NPHP1 MCRIP2 FBXO45 ZBED1 FBXL16 MRAS MRPL28 NIPSNAP1 YDJC RGS16
HAGH LOC100127974 MTURN SLC9D1 ERCC3 PTPRN LOC100506136 TSR3 GDAP1 IRF2BP1 SMAD5-AS1 ASIP FGGY TCEA3 B3GNT5 CD2BP2 RHOT2 CCT3 FBXL19-AS1 CHCHD10 MYPOP GOLIM4 CRYBG3 DHX36 CIAO3
SMCO4 PARS2 UNC13B KLHL2 EIF2B5 RAB11FIP3 CIRBP-AS1 RBM8A ZNF775 TMEM169 PPIL2 PHC2 PITHD1 LOC100507520 TMEM44-AS1 NAXE ZDHHC11B ANKEF1 MED27 AIRIM TMED6 METTL26 PI4KAP2 MSI1 HNRNPA2B1
THAP7-AS1 RNFT2 ZC3HAV1L AKAP17A RCC2 RIC8B CRKL MAPK1 ZNF48 YEATS2 INPPL1 ZNF322 ACP4 IDNK C1QL3 PNPLA7 MAGEF1 MAPKAPK2 HIC2 UCKL1 LOC100131347 MTMR7 PTENP1 POU2F1 LOC100506730
LINC01431 FKBP4 PEX19 ATP13A3 SINHCAF PTOV1 GNRHR2 ARHGEF10L THAP7 PI4KA PRCC CPLX1 LOC401010 ZNF689 PEG10 NDUFA3 MED25 KIF22 CCDC142 LOC654342 TMEM198 VPS45 TBCCD1 BACE1-AS RUVBL1
RANBP1 MSMP BACE1 HSPA2 ID2-AS1 RSRC1 ARL6 TDG CDCA8 ARF2P LOC732360 BIK CACNB2 HSD17B7 ELAPOR1 TECPR1 FBRS FBXL14 NDUFS1 PGAM5 DNAJB13 COX6A1 LZTR1 SRCAP ENY2
ZSCAN20 ENKUR CHD1L ZMIZ2 H1-10 ECT2 FBXL19 ATP6V0C PIMREG SBK1 ARF5 CHRD CAMK1D BMS1P20 MCF2L ATP5MC3 C1orf21 JMJD6 SERPINI1 PRKAB2 AACS KCTD13 DNAJC6 BGLAP PDE4DIP
TPD52 RGP1 PI4KAP1 RAB40C CRSP8P SMC4 EIF4G1 SPATA17 FBXW4P1 GNB1L TET3 PMM2 PXMP2 KPNA5 DHRSX LOC100287944 ZC2HC1C COX17 ITPA UCKL1-AS1 MIR555 FBXL15 CNNM3-DT HDAC1 CCDC154
PODXL2 PLEKHO1 PKIB SEPHS2 BCL9 CACNA1C MANEAL AKR7L NME9 LINC00957 EPHA10 ATP5MF-PTCD1 IFT140 UCP2 FREY1 BKGD LINC01521 DSP RPS2 MLXIP RTN4RL2 MARCKSL1 SCNN1A TUFM CAPN15
SAMD4B FBXW7 SMG7 HNRNPK PBX3 TPI1 ETNK1 SASS6 SYNJ2BP NUDT16L1 WASHC1 ATP5MF RPH3AL KLHL25 RAB6B LOC100506023 ZNF512B UBXN7 VMA22 TPGS1 SCN8A DNASE1L2 IFT80 GPATCH3 ZNF598
PPP2R3B LOC100129046 SRSF9 LIN52 PREPL STMN3 USP22 KDM6B CMIP PIP4K2B SARM1 CPT2 SFPQ SNX4 PHKG2 CBFA2T2 LOC284600 RBM38 TMOD2 KLHL42 STK32C CELF3 WDR24 KPNA2 FAM120A2P
RASL10B SOCS7 PROZ RAB3D UBE2M PEX5 DNAJC5 ID2 CKB ARID1A MAP6D1 CDIPT ATP5F1B HP1BP3 USP42 ABCA17P EXOC3L1 GATC MAML3 WNK2 MAPK8IP2 SDHAF1 UQCC4 TRMT2A NIT1
ARHGEF39 TOP3B DLL3 JMJD8 LRRC74BNL PSMD2 SLC36A4 HERC2 DNALI1 ACAD10 FBRSL1 ZNF813 SMC2 IFT70B SLC25A6 CSNK1D MAP2 ZSCAN29 AGO1 CASTOR3P HTATSF1 MPL NCBP2AS2 PGAM2 PRADC1
ARHGEF7 ASH1L-AS1 SETD1A RAB3B LINC01816 SYT7 UCK2 CPEB3 DNAJC12 ZNF74 RUBCN SCRN3 NPC1L1 LINC02210 FCGRT MIR641 DIPK1B TFDP1 ANK2 VIL1 MCCC1 ANP32E FAM131B DHFR2 ASH1L
PTGES2 KLHL23 SAPCD2 SOAT1 TUBB4B BRSK2 GUSBP15 LDLRAD1 NHLH1 LYSMD1 ALKBH4 FYTTD1 ZNF3 EMC10 FSD1L LOC100291105 SLCO3A1 HNF1A ICA1 TROAP DNAJC27-AS1 PPP1R35 PHOSPHO2-KLHL23 ZDHHC11 SRD5A1
CCDC88C ERCC6L2-AS1 EYS PSMB3 ZBTB45 MIR922 ZNF768 APH1A PGM5P2 RIMKLA TCF12 GPR75 GNAZ MPC2 KMT2D KDM1A TXNRD2 LOC730257 KMT5C ZNF517 RAP1GAP GNG4 HERC2P9 MFN1 MORC2-AS1
AK9 NEURL1 PANX2 GKAP1 SLC7A2 PTCD1 LRCH3 RPUSD1 SENP5 SMG5 MCM7 PYGO2 CENPBD2P THAP4 COX15 GPS1 RNF32-DT TARDBP FAM222A DBT MIR4721 RUNDC3A AGO4 GSE1 COPA
DGCR8 DLX1 ZBTB18 PRKAR1B BIRC5 C4orf46 ACAP2 ILF2 ZC3H10 LOC100506286 ZXDC ZSWIM5 LOC145837 MAP1A SCAMP5 CBLN3 TSC2 KLHDC9 AKR7A2 FOXRED1 USP20 SUCLG1 DPM2 SZRD1 MTERF2
GCSHP3 YPEL1 ALDOA SNAP29 MTRFR KCNH2 LARGE2 PPOX RAPGEF4 BTBD3 MLST8 UBE2O IGF2BP3 THTPA C2orf15 CACNA1A NUF2 ATP5MG SFXN5 SENP2 H1-10-AS1 DOC2A FARP2 RASA4 BDH1
ONECUT2 PRRC2B ATXN7L3B ZSCAN21 ISG20L2 PLCXD2 WASH7P SLC46A1 DNMT3A SMG7-AS1 GLTPD2 TOMM40L TRIP13 BPTF MSANTD4 TFCP2L1 TOP2A GRIP1 LRRC42 SFT2D3 MEIS1 GUCY2C ANKRD36BP1 SCAPER PRMT6
KHK FOXJ3 SDCBP2-AS1 CLSTN3 SNRPB2 ARPP19 MEAF6 TUBA4A PLEKHH3 SRCIN1 PRR15L LOC100130027 BOLA1 C20orf144 NDUFS2 BMP8A CCDC181 AFMID MEX3A MAP2K6 PITRM1 RFX3 GPI FAM184A RASA4B
RAB2A ACTL6A MIR3658 WBP11 NDUFB8 TDRKH SPOPL GLUL DPP3 KIAA2013 CRHR1 FPGT-TNNI3K MYL6B CFAP298 ODAD4 MIR4658 GCH1 PCMTD2 ZFAND4 PCNT NDUFB5 FUBP1 PLXDC1 RAB2B MLF2
STXBP5L ZCCHC14 ZNF219 SPSB3 NUDT16 INIP SLC25A12 AVL9 ZNF8 ADGRG4 MACF1 LAMTOR2 ARHGEF26 PAIP2B PHF2 UBR3 DYRK2 DLGAP4 ASMTL GNAO1 LOH12CR2 BAZ2A DEDD2 SESTD1 FAM167A
HINT2 GSK3B MIAT MTX2 LOC100652972 AIFM3 RAC3 UCP3 VPS54 ZNF70 FTO CORO7 HELZ MAPK8IP3 CORO7-PAM16 ERI3 MRPS14 TNKS CFL1 PFN2 DRC3 FSCN2 ZNF595 DLX2 FIBP
ANKRD65 KIF1B LARP4 SLIT1 SNX27 SKP2 SERGEF SF3B4 PELI2 RNU7-1 GRK3 SLC25A44 GPC2 WFIKKN1 POLR2H WBP11P1 ZNF444 ULK1 CAMSAP3 PPM1L EAF1 LRBA ZFHX2 FLJ22184 ACYP1
HSPA1L LZTS3 UBB SLC10A5 PTPN18 NYAP1 ABHD10 GTF2H2 ATG4B MLXIPL OVOL3 TPRN PHF8 BICDL1 VMO1 KCNMB3 HCN3 SLC25A10 RALGAPA1 ERVK3-1 MAPK8IP1 CNIH2 MICAL2 SYNRG AP4M1
SNAI3 RBM4 NR1I3 CCDC162P MIER2 BCAN TBX19 GRIN2C RPLP0P2 BRSK1 ABCA5 RIOX2 LTK KIRREL2 ZNF772 SUDS3 FNBP1L LOC220729 MARCHF9 NEB CIP2A LOC100507437 RTL10 VPS13A-AS1 GNRH2
ZNF324B LYPLA2 IPO8 PSD PAK2 LOC100128361 NR2F1 ATPAF2 MRPS9 DPY19L1P1 AKT3 SDF2L1 CBS LOC100129484 CASKIN1 PHOX2A ECI1 MT-TN ECE2 EPB41L5 CARMIL3 CCNJ ZNF646 PCGF2 SPEN-AS1
SOX12 ACAD9 WDR31 ARL13B PDCD10 POP7 LMTK2 GTF2H2C_2 GAPDH GIPR GCA DBR1 ZNF324 STUB1 LOC646999 SLC29A4 ZNF639 CFAP61 SYT11 DENND4A CDKAL1 ARNT SPICE1 SFT2D2 CHD6
UBE2T HMGB3 MYADML2 RFTN2 TMPRSS6 PIPSL PLA2G12A LOC100506127 TRIM68 USP21 C21orf58 ZNF688 TSPAN13 GMEB2 DNAH6 GTF3C2 FLAD1 ZBTB41 SNAPIN PRDX2 LOC100288842 PFKM ERO1B PLXNA2 USP37
KCTD12 DCAF7 ZKSCAN1 LTAP1 MED29 HOOK1 UBE2MP1 MIR1306 IPO9 ZNF530 ATG4D SNX30 MGST3 FAM185A CCDC107 LSM5 ZFPM1 RDH12 TADA2A VN1R1 PDXDC1 PPP4C TTLL12 PAXBP1-AS1 CPSF4
ITPKA CYP2D6 RADX MAP7D2 MIR4641 CEP126 SLC51A KMT5A CD99P1 DGUOK HSP90AA1 CHD8 PIPOX MARCHF8 MSL3B SEM1 NSMF MPC1 GTF2H2C SMARCD1 PLCB1 KHNYN CHN2 POLR2J3 KLB
CAPN10 LOC100505932 WDR88 UPF1 RAB33B C19orf48P RCOR2 PAM NR3C2 SATB2 CAMK2B PGBD4 NHSL1 GTF3C2-AS1 USP2 BRD10 ATP6V1A KATNBL1P6 FAM168B STXBP4 ILKAP SYP UNC79 PPP2R1A LOC100129216
AMACR MIR2277 FNIP2 C8orf82 DDX11-AS1 ZNF516 MORC2 COX10 LOC100507033 RP9P MYCL COL2A1 WSB1 ETFDH LOC100507554 WDR25 DYRK1B GON4L HIF1AN ENO2 HNRNPR PLEKHG5 IL13RA1 LIPT2 ABHD15
NODAL CNKSR3 C2orf68 BTF3L4 STX2 SMDT1 NIPSNAP2 CRYZ LOC100630918 HP11026 C1QTNF3-AMACR LDB3 RTL6 PITRM1-AS1 GARIN5A CENPL RPRD2 INSR PXYLP1 S100A5 SLC25A34 ARVCF CUL4A DCAF11 IMMP1L
PMF1-BGLAP RBM26 ANKRD13B KCNH3 DNAJC3-DT B4GALT3 ALYREF STPG1 GET1 DAP3 DZIP3 VGF CEP85 KRAS TERT CBLB MTCL3 BSN CARMIL1 SLC25A29 PSRC1 AKR7A3 GAREM1 RBM14-RBM4 TLE5
NKIRAS2 MTSS1 ROBO1 SMYD3 ARF3 SYDE2 TARS2 LRRC37A6P C2CD5 SMARCC2 SFXN2 ZBED6 PSMD3 STX17-AS1 YTHDF1 ATP6V0B STK38L TAOK2 HNRNPA0 QSOX2 TMTC4 SDCCAG8 PELI3 SMAD9 SLC68A1
NDUFA9 ACBD6 BCL6B UBE2S TENT4A H2AC20 YPEL3 CACFD1 PRKCI VPS13A SKOR1 ARMC8 ENTREP3 SEC11C RAP2A MED1 LRIG3 SPTBN4 RNF220 NCK2 MVB12B NNT USP30 MBTD1 AGAP1
LIG4 ANKRD36 AKAP9 KPNA6 AAMP UBAP2L ZNF714 LOC100508782 TMED8 ASMTL-AS1 TTC5 TUBA1B MARCHF1 SLC3A1 ZC3H8 TMEM225B NNT-AS1 FBXO21 DPY19L2P3 ALDH6A1 GRID2IP NDUFB1 GUSBP1 ENSA LOC100287808
CBX2 SPAST LSG1 PARPBP POLD2 SLC39A5 ADPRHL1 CELA2B COPS6 AKIRIN1 TRIM59 PMF1 IGFALS SPATA2L CYCS FOXN3-AS1 LZIC SHROOM3 MAPT TRIM9 TNK2-AS1 TTC3 C17orf75 UBE2Q1 SYN1
SSBP3 LAMTOR4 TSACC MIR600 NAPB LRP6 ZNF513 CERS4 NCBP2 HECTD4 NSUN3 FBXO15 KIDINS220 ZNF691 HADHA RHBDL1 NDUFV3 SCG2 CENPBD1P DLGAP3 SMA4 TBL1XR1 SYBU MARVELD3 ING1
SCLY DUS1L DCTN2 NRCAM FLJ13224 H1-0 C9orf40 CEP295 C1orf122 TRAF4 ATPAF1 TSTD1 TRAPPC2B ATP2A1 BICRA CBR4 TMEM151B CGNL1 NDRG2 PKLR CRYBB2P1 SNX29 DNAJC22 B4GALNT4 PAPOLG
UBE2F-SCLY STMN1 DTX3 FOXM1 IFI27L1 FLJ37201 TNFRSF25 CAMKK1 WDR33 PRUNE1 STAB2 LOC100507395 FAM24B-CUZD1 RAB3IP BCL7A RTKN CIPC PARL NSF BRD3 NME4 C1QTNF3 SLC19A2 ANKRD6 SLC25A11
GATAD2B MLF1 POLR2J2 DOCK6 USP5 PRRC2C DUSP28 TBC1D1 SYNGR3 METTL3 ATP6V1B1 GPHRA LOC389831 FTCD BEND3 UCHL5 LOC100653061 CORT LOC646719 CFAP119 TRAFD1 IFT54 PPP1R3F ANAPC11 TTC41P
CDK12 MGAT4A TMEM170B MZT2B MRPS21 RNF44 SMUG1 TNRC6C SLC5A4 TTC39A STARD10 POGK STRAP POLR3C GCDH LIAT1 CCDC85C CCT7 TTC21B TANGO2 TTC32 PRPSAP1 HMGN2 KLHL11 PGS1
CKS1B SLC12A6 RABGAP1L NDUFB4 UBALD2 CADPS2 FAXC PLCH1 ABAT CWF19L1 BAIAP3 CNNM3 CPSF6 MAN1A2 GOPC TADA1 RUMY2 CAMK2D CATSPER2P1 UPK3BL1 PTER LRRC24 LOC148709 PTBP2 IRAK1BP1
DMAP1 ACLY WDCP PCLO ALDH9A1 OTUD3 PCGF5 SDHC MPP1 LNP1 PPP3CA ESPN ZNF446 PPP1R36 DEDD ZNF815P ATP8B5P NOP10 LAG3 LCA5L XRCC5 RNF168 ADCY10 ZNF761 ZNF710
KTI12 VMA12 PRXL2A SNORA10 BBS9 ZNF264 CEP164 OSCP1 TLK2 TOPBP1 PIGP MEGF11 ALMS1P1 EFNA3 BOLA2B DCUN1D1 MTA1 COPZ1 MIR1244-2 CDHR2 MRPS26 C9orf43 BTBD9 LOC100129361 PUS7
TMEM183BP GOLPH3L NECAP1 ARB2A CFAP210 RTCA-AS1 UBQLN1 KLHL27 PIGM LOC730183 ZNF460 BCKDK TOMM70 STAT5B CEBPZOS PEBP1 KLC2 CHUK MAP3K9 SLC37A1 CSRP1 EME2 ZNF778 TIGD4 NARS2
L3MBTL3 SLC12A7 FOXP4 FLVCR1 BEND3P3 DMAC2 LNX1 TSFM KIF21A SV2A TAMALIN LINC01134 RAB26 STAMBP FAM241B TMEM253 NRF1 MAP3K15 DCAF5 GOT1 DDX5 VPS72 NAALADL1 QNG1 TSLIG3B
ABHD13 HMGB2 TUBA1A ADGRV1 RASA4CP HIP1R NABP2 PPP1R10 CCT5 IMP4 MAGI3 TAS2R19 SNX11 ZNF749 GLRX5 BCDIN3D-AS1 FBXL4 PLAGL2 LOC100507462 PRPF3 ASB8 TAS2R14 TMEM183A SOS1-IT1 IFRD1
ETS2 ANG DLG2 GNB2 HMGA1P8 MRPL42P5 GIGYF2 TSPAN12 VPS8 FAM117B TMEM263 RSBN1 ZBED8L FAM174B DCXR CSTPP1 CYB5R5 ANKRD39 SMAD5 PGAP6 MIR600HG HNRNPC WHRN PPP2R1B FBXL20
ASPRV1 CCDC163 ABHD17B PDK1 SUGT1P3 JAKMIP3 IMMT RABL3 TUBB3 CASP9 ARFGEF3 ZNF417 SPATA25 MIR3911 C17orf58 RNF20 RGS2 ASPNAT TTLL11 KRABD5 IDH1-AS1 ABCC5 TRA2B RALGPS1 SYT2
MAFG-AS1 CENPP ZNF611 MARVELD2 AGL MIR4800 TMEM11 KLHL3 TMEM177 AARSD1 CHORDC1 PRR14 BCKDHA SDHAP2 DNM1L FBXO36 C12orf57 RNF157-AS1 TRAPPC14 METTL23 MAP3K21 PCCA SELENOP PRKAB1 UBXN4
CFAP157 SCARB2 TET2 NRN1L KLHL22 SLC66A2 ARPC1A SNORD4B CYP2D7 MPZL1 PPP1R7 SDR39U1 LOC100130157 H1-4 TFCP2 TRIT1 CABP7 OXCT1 TBCA ZBTB40 NT5C3B GDPD1 STAG3 KRABD2 JTB
MAP3K10 FGFR4

Low expression (171):
FOXJ2, DDX17, PGLS, KIAA0319L, TNFAIP8, PSTK, ENDOD1, TPM4, VAPA, SHFL, CARD8-AS1, HAUS4, ETHE1, GM2A, ZNF596, RPL23AP53, CARD8, MVB12A, SLC27A1, TMEM218, PDE4A, TM2D2, EFL1, MYL12B, ZBTB8A,
NAB2, HIP1, TPCN2, TVP23C, NCDN, STT3B, SH3BP5, CRTAP, MIR4707, RAB29, PLGRKT, SIX5, ELK4, AOX2P, ASH2L, CHSY1, ANGPTL6, QSOX1, PDCD6IP, SHISA5, TAP1, APOBEC3D, TBL2, RALBP1, LY6E,
USP4, OSBPL5, ZNF684, NBN, EIF4H, ERLIN2, SNORA6, HACL2, ENOSF1, IQSEC2, HLA-G, ADORA2B, TAP2, NUBP1, MYL12A, ZNF383, NXT2, LSM1, ISG15, JDP2, SLC44A2, TWSG1, LOC100128130, PSMG2, SLCO4A1,
PIERCE1, WDR11, CNN2, RAB5A, PNPLA6, CLK4, NOD1, DTWD2, UBA3, YBX3P1, IFI30, B4GALT1, IMPDH2, CYTOR, IKBKB, GADD45B, ADAM32, IFFO2, ASCC1, SH2D3A, APLP2, LRRFIP2, HMOX1, TVP23C-CDRT4, SNORD14B,
SMIM3, RARA, SNORD95, ZNF846, ZDHHC3, FAS, ZNF658, IL27RA, BUD23, TNFRSF10B, ITGB7, RARG, FBXO4, CCDC15, LDLRAP1, LOC100507546, IQCJ-SCHIP1, RACK1, ACOT9, SYCP2, ZNF573, TVP23A, SCHIP1, PRSS54, SEC11A,
MT1X, ATXN7, RHBDF1, HLA-DMA, SUCLG2, SLC12A4, HGSNAT, HOMER3, BTN3A2, STAG3L3, STYXL1, ZNF485, ADPGK, LOC389247, APOL2, MANF, SLC41A1, MIR4435-2HG, RNMT, DHX32, CHD9, ZNF30, SP110, ZKSCAN4, MMP25,
USP14, MAT2B, IFIT1, ACTR8, NPC1, PMS2P4, SIRT4, TRAM2, REST, RFC2, ORAI1, KRT10-AS1, TYMS, APOL6, STAG3L2, TMF1, SLF2, SBDSP1, TRIM56, RABGEF1, SAP30L-AS1
